Adrenergic Neurons
Homo sapiens, Enrichr library PanglaoDB Augmented 2021

Set type: marker genes of a cell type
Resource: https://panglaodb.se/

Genes (106):
- MYCN (MYCN proto-oncogene, bHLH transcription factor)
- SYT7 (synaptotagmin 7)
- RAP1GAP (RAP1 GTPase activating protein)
- CAMSAP3 (calmodulin regulated spectrin associated protein family member 3)
- CACNA1H (calcium voltage-gated channel subunit alpha1 H)
- LRRTM1 (leucine rich repeat transmembrane neuronal 1)
- YBX2 (Y-box binding protein 2)
- GAL3ST1 (galactose-3-O-sulfotransferase 1)
- TPSG1 (tryptase gamma 1)
- CACFD1 (calcium channel flower domain containing 1)
- GCK (glucokinase)
- SLC12A7 (solute carrier family 12 member 7)
- F7 (coagulation factor VII)
- RIMBP2 (RIMS binding protein 2)
- SYT4 (synaptotagmin 4)
- HGFAC (HGF activator)
- PNMT (phenylethanolamine N-methyltransferase)
- FXYD6 (FXYD domain containing ion transport regulator 6)
- DDC (dopa decarboxylase)
- HAPLN4 (hyaluronan and proteoglycan link protein 4)
- IQSEC3 (IQ motif and Sec7 domain ArfGEF 3)
- SCGN (secretagogin, EF-hand calcium binding protein)
- DBH (dopamine beta-hydroxylase)
- CHGA (chromogranin A)
- SCAMP5 (secretory carrier membrane protein 5)
- DUSP8 (dual specificity phosphatase 8)
- STMN2 (stathmin 2)
- GRIK5 (glutamate ionotropic receptor kainate type subunit 5)
- SHC2 (SHC adaptor protein 2)
- EBF4 (EBF transcription factor 4)
- CACNA2D2 (calcium voltage-gated channel auxiliary subunit alpha2delta 2)
- SEMA6C (semaphorin 6C)
- MMP15 (matrix metallopeptidase 15)
- TMEM179 (transmembrane protein 179)
- SLC22A17 (solute carrier family 22 member 17)
- TTR (transthyretin)
- SLC18A2 (solute carrier family 18 member A2)
- CNTFR (ciliary neurotrophic factor receptor)
- REEP6 (receptor accessory protein 6)
- OGDHL (oxoglutarate dehydrogenase L)
- SYT13 (synaptotagmin 13)
- SHD (Src homology 2 domain containing transforming protein D)
- FTCD (formimidoyltransferase cyclodeaminase)
- C2CD4C (C2 calcium dependent domain containing 4C)
- PCSK1N (proprotein convertase subtilisin/kexin type 1 inhibitor)
- ACTL6B (actin like 6B)
- PHYHIPL (phytanoyl-CoA 2-hydroxylase interacting protein like)
- LRRC75B (leucine rich repeat containing 75B)
- RNF208 (ring finger protein 208)
- EFNA2 (ephrin A2)
- CACNG4 (calcium voltage-gated channel auxiliary subunit gamma 4)
- KIF26A (kinesin family member 26A)
- GOLT1A (golgi transport 1A)
- SEMA4G (semaphorin 4G)
- ST8SIA3 (ST8 alpha-N-acetyl-neuraminide alpha-2,8-sialyltransferase 3)
- DLK1 (delta like non-canonical Notch ligand 1)
- XKR7 (XK related 7)
- PLEKHA6 (pleckstrin homology domain containing A6)
- KCNH2 (potassium voltage-gated channel subfamily H member 2)
- C2orf72 (chromosome 2 open reading frame 72)
- HCN3 (hyperpolarization activated cyclic nucleotide gated potassium channel 3)
- CARMIL3 (capping protein regulator and myosin 1 linker 3)
- ADCY5 (adenylate cyclase 5)
- SEMA5B (semaphorin 5B)
- TH (tyrosine hydroxylase)
- WNK2 (WNK lysine deficient protein kinase 2)
- TOX3 (TOX high mobility group box family member 3)
- FBLL1 (fibrillarin like rRNA 2'-O-methyltransferase 1)
- PALM3 (paralemmin 3)
- CHRNA4 (cholinergic receptor nicotinic alpha 4 subunit)
- PRR36 (proline rich 36)
- SYT1 (synaptotagmin 1)
- FGFR4 (fibroblast growth factor receptor 4)
- FAM163B (family with sequence similarity 163 member B)
- GADD45G (growth arrest and DNA damage inducible gamma)
- SARDH (sarcosine dehydrogenase)
- CPLX2 (complexin 2)
- NPFF (neuropeptide FF-amide peptide precursor)
- LINGO1 (leucine rich repeat and Ig domain containing 1)
- HRH3 (histamine receptor H3)
- KIF12 (kinesin family member 12)
- TM6SF2 (transmembrane 6 superfamily member 2)
- CPLX1 (complexin 1)
- DACT2 (dishevelled binding antagonist of beta catenin 2)
- PLPPR1 (phospholipid phosphatase related 1)
- TTBK1 (tau tubulin kinase 1)
- ENHO (energy homeostasis associated)
- KIF1A (kinesin family member 1A)
- BTBD17 (BTB domain containing 17)
- F10 (coagulation factor X)
- CBLN1 (cerebellin 1 precursor)
- FAAH (fatty acid amide hydrolase)
- ABCC8 (ATP binding cassette subfamily C member 8)
- TMEM74B (transmembrane protein 74B)
- APOA1 (apolipoprotein A1)
- CALY (calcyon neuron specific vesicular protein)
- PDE9A (phosphodiesterase 9A)
- COL26A1 (collagen type XXVI alpha 1 chain)
- CELF3 (CUGBP Elav-like family member 3)
- INS-IGF2 (INS-IGF2 readthrough)
- KLC4 (kinesin light chain 4)
- CDHR2 (cadherin related family member 2)
- CRABP1 (cellular retinoic acid binding protein 1)
- ARVCF (ARVCF delta catenin family member)
- HID1 (HID1 domain containing)
- PTOV1 (PTOV1 extended AT-hook containing adaptor protein)
